Gene set: TG(24:1(15Z)/22:6(4Z,7Z,10Z,13Z,16Z,19Z)/20:5(5Z,8Z,11Z,14Z,17Z))
Species: Homo sapiens
Database: Harmonizome dataset HMDB Metabolites of Enzymes
Link: http://www.hmdb.ca/metabolites/HMDB52377
Set type: metabolite
Association: protein-metabolite associations by manual literature curation
Measurement: association by literature curation

Genes (34):
- PNPLA4 (patatin like domain 4, phospholipase and triacylglycerol lipase)
- MOGAT3 (monoacylglycerol O-acyltransferase 3)
- DGAT2 (diacylglycerol O-acyltransferase 2)
- PNLIPRP2 (pancreatic lipase related protein 2 (gene/pseudogene))
- PNLIP (pancreatic lipase)
- MOGAT1 (monoacylglycerol O-acyltransferase 1)
- PNLIPRP1 (pancreatic lipase related protein 1)
- APOA1 (apolipoprotein A1)
- CPT2 (carnitine palmitoyltransferase 2)
- APOE (apolipoprotein E)
- LPL (lipoprotein lipase)
- CEL (carboxyl ester lipase)
- LIPA (lipase A, lysosomal acid type)
- LIPE (lipase E, hormone sensitive type)
- APOB (apolipoprotein B)
- DGAT1 (diacylglycerol O-acyltransferase 1)
- LIPG (lipase G, endothelial type)
- CD36 (CD36 molecule (CD36 blood group))
- LIPC (lipase C, hepatic type)
- P4HB (prolyl 4-hydroxylase subunit beta)
- MTTP (microsomal triglyceride transfer protein)
- MOGAT2 (monoacylglycerol O-acyltransferase 2)
- LIPF (lipase F, gastric type)
- CPT1B (carnitine palmitoyltransferase 1B)
- SLC27A1 (solute carrier family 27 member 1)
- PLB1 (phospholipase B1)
- CETP (cholesteryl ester transfer protein)
- CPT1A (carnitine palmitoyltransferase 1A)
- PNPLA3 (patatin like domain 3, 1-acylglycerol-3-phosphate O-acyltransferase)
- APOA4 (apolipoprotein A4)
- APOC3 (apolipoprotein C3)
- APOA5 (apolipoprotein A5)
- MGLL (monoglyceride lipase)
- CES1 (carboxylesterase 1)
